Organism: Homo sapiens
Source: Harmonizome dataset GeneSigDB Published Gene Signatures
Set type: PubMedID
Association: gene-PubMedID associations by PubMedID of publication reporting gene signature
Measurement: association by data aggregation

Genes (13):
- MCAM (melanoma cell adhesion molecule)
- SORBS2 (sorbin and SH3 domain containing 2)
- SNAP25 (synaptosome associated protein 25)
- CYP24A1 (cytochrome P450 family 24 subfamily A member 1)
- TCF4 (transcription factor 4)
- ABCG2 (ATP binding cassette subfamily G member 2 (JR blood group))
- THSD7A (thrombospondin type 1 domain containing 7A)
- TENT5A (terminal nucleotidyltransferase 5A)
- COL3A1 (collagen type III alpha 1 chain)
- PRKD3 (protein kinase D3)
- CYB561 (cytochrome b561)
- ERC2 (ELKS/RAB6-interacting/CAST family member 2)
- CRYBG1 (crystallin beta-gamma domain containing 1)

Set: 18381434-SuppFigure2a
Study: PMID:18381434
Link: http://genesigdb.org/genesigdb/signaturedetail.jsp?signatureId=18381434-SuppFigure2a
